# Elevated expression in Kidney Renal Clear Cell Carcinoma (TCGA) (cancer)

Organism: Homo sapiens
Source: Human Protein Atlas

Genes (362):
- SLC16A12: (cancer enhanced, 37.8 pTPM)
- PPFIA4: (cancer enhanced, 6.2 pTPM)
- NPR3: (cancer enhanced, 60.9 pTPM)
- RNF186: (cancer enhanced, 29.7 pTPM)
- STC1: (cancer enhanced, 78.4 pTPM)
- NRP1 (neuropilin 1): (cancer enhanced, 170.3 pTPM)
- CRHBP (corticotropin releasing hormone binding protein): (group enriched, 2.2 pTPM)
- HILPDA: (cancer enhanced, 271.5 pTPM)
- ZNF366: (cancer enhanced, 5.5 pTPM)
- SLC6A18: (group enriched, 8.7 pTPM)
- CLTRN: (group enriched, 177.6 pTPM)
- CDKL2: (group enriched, 2.4 pTPM)
- APLN: (group enriched, 49.4 pTPM)
- CRYAB (crystallin alpha B): (group enriched, 2118.3 pTPM)
- ENSG00000283321: (cancer enhanced, 15.8 pTPM)
- REN: (cancer enriched, 94.7 pTPM)
- FHL5: (cancer enhanced, 11.5 pTPM)
- PPP1R3C: (cancer enhanced, 43.2 pTPM)
- GRIA4: (group enriched, 7.2 pTPM)
- PDZK1: (cancer enhanced, 180.3 pTPM)
- LDB2: (cancer enhanced, 51.7 pTPM)
- LRRK2: (group enriched, 22.5 pTPM)
- SLC6A3: (cancer enriched, 6.9 pTPM)
- FXYD2: (group enriched, 1982.2 pTPM)
- HAVCR1: (group enriched, 56.0 pTPM)
- PDGFD: (cancer enhanced, 39.5 pTPM)
- ADSS1 (adenylosuccinate synthase 1): (cancer enriched, 55.8 pTPM)
- HNF1B: (group enriched, 46.3 pTPM)
- EFCAB3: (cancer enhanced, 1.3 pTPM)
- ACSM5: (group enriched, 29.5 pTPM)
- CDH6 (cadherin 6): (group enriched, 63.9 pTPM)
- VEGFA: (cancer enhanced, 667.8 pTPM)
- EPHA7: (cancer enhanced, 8.1 pTPM)
- PERM1: (cancer enhanced, 2.5 pTPM)
- CALCRL (calcitonin receptor like receptor): (cancer enhanced, 41.2 pTPM)
- TSPAN12: (cancer enhanced, 115.5 pTPM)
- GALNT9: (cancer enhanced, 7.3 pTPM)
- SLC3A1: (group enriched, 524.6 pTPM)
- RBP5: (group enriched, 190.6 pTPM)
- KCNJ16: (group enriched, 68.8 pTPM)
- ADAMTS5: (cancer enhanced, 5.9 pTPM)
- EMX1: (group enriched, 8.6 pTPM)
- KCNIP4: (cancer enhanced, 7.7 pTPM)
- SLC5A12: (cancer enriched, 19.2 pTPM)
- COL23A1: (cancer enhanced, 20.3 pTPM)
- PCDHGA9: (group enriched, 3.8 pTPM)
- LRRC70 (leucine rich repeat containing 70): (cancer enhanced, 2.8 pTPM)
- FRZB: (cancer enhanced, 78.5 pTPM)
- CUBN: (group enriched, 56.3 pTPM)
- STRA8: (cancer enhanced, 2.6 pTPM)
- EBF2: (group enriched, 3.9 pTPM)
- GLYATL1: (group enriched, 33.1 pTPM)
- KDR: (cancer enhanced, 27.4 pTPM)
- TM4SF18: (cancer enhanced, 69.8 pTPM)
- GIPC2 (GIPC PDZ domain containing family member 2): (cancer enhanced, 17.7 pTPM)
- ESM1: (cancer enriched, 213.8 pTPM)
- MYO3A: (cancer enhanced, 3.1 pTPM)
- FABP3: (group enriched, 42.5 pTPM)
- HAVCR2: (cancer enhanced, 61.6 pTPM)
- GPR4: (cancer enhanced, 27.9 pTPM)
- CYYR1: (cancer enhanced, 28.9 pTPM)
- BBOX1: (group enriched, 158.9 pTPM)
- SLC12A1: (group enriched, 2.9 pTPM)
- TAL2: (cancer enriched, 4.8 pTPM)
- LRP2: (cancer enhanced, 33.4 pTPM)
- EMCN: (cancer enhanced, 46.8 pTPM)
- RIPOR3: (cancer enhanced, 6.8 pTPM)
- DEFA3: (group enriched, 1.1 pTPM)
- SLC12A3: (group enriched, 5.8 pTPM)
- CES3: (cancer enhanced, 26.0 pTPM)
- FZD4: (cancer enhanced, 42.1 pTPM)
- GALNT15: (group enriched, 13.9 pTPM)
- POU3F3: (group enriched, 43.8 pTPM)
- MGARP: (group enriched, 12.8 pTPM)
- ACSM2A: (group enriched, 91.0 pTPM)
- ADCY5: (cancer enhanced, 19.3 pTPM)
- ENPEP (glutamyl aminopeptidase): (group enriched, 93.2 pTPM)
- DLL4: (cancer enhanced, 41.1 pTPM)
- GIMAP6: (cancer enhanced, 34.7 pTPM)
- SLITRK4: (group enriched, 5.8 pTPM)
- TRABD2B (TraB domain containing 2B): (group enriched, 14.7 pTPM)
- CLEC14A: (cancer enhanced, 65.2 pTPM)
- SLC6A19: (group enriched, 15.9 pTPM)
- PAX2: (cancer enhanced, 30.3 pTPM)
- SLC17A4: (group enriched, 24.7 pTPM)
- CX3CR1 (C-X3-C motif chemokine receptor 1): (group enriched, 11.6 pTPM)
- CD93: (cancer enhanced, 65.7 pTPM)
- SLC36A2: (cancer enhanced, 1.7 pTPM)
- TMEM91: (cancer enriched, 131.6 pTPM)
- S100G: (group enriched, 3.1 pTPM)
- DIRAS2: (cancer enhanced, 13.5 pTPM)
- CYP4A11: (group enriched, 55.6 pTPM)
- NRIP2: (cancer enhanced, 17.7 pTPM)
- IGFBP3: (cancer enhanced, 1591.2 pTPM)
- GDF6: (cancer enhanced, 6.7 pTPM)
- NPTX2: (cancer enhanced, 109.3 pTPM)
- CLEC18B: (group enriched, 66.1 pTPM)
- AGTR1: (group enriched, 10.4 pTPM)
- HLA-G: (cancer enhanced, 5.1 pTPM)
- GABRD: (cancer enhanced, 12.0 pTPM)
- KL: (group enriched, 26.7 pTPM)
- SEC14L6: (group enriched, 26.1 pTPM)
- SLC6A13: (group enriched, 135.1 pTPM)
- AVPR1B: (cancer enhanced, 3.3 pTPM)
- LOX: (cancer enriched, 79.4 pTPM)
- LRRC19: (group enriched, 6.5 pTPM)
- TEK: (cancer enhanced, 13.4 pTPM)
- SLC7A9: (group enriched, 14.3 pTPM)
- EPO: (group enriched, 10.7 pTPM)
- SLC47A1: (cancer enhanced, 114.2 pTPM)
- FBXO17: (cancer enhanced, 44.8 pTPM)
- CLEC18C: (cancer enriched, 36.9 pTPM)
- ACE2: (group enriched, 39.8 pTPM)
- MYH8: (cancer enhanced, 1.5 pTPM)
- DYSF: (cancer enhanced, 22.5 pTPM)
- TCN2: (cancer enhanced, 162.0 pTPM)
- ROBO4 (roundabout guidance receptor 4): (cancer enhanced, 33.3 pTPM)
- GLIS1: (cancer enhanced, 6.9 pTPM)
- GPIHBP1: (cancer enhanced, 8.0 pTPM)
- ALPI: (cancer enhanced, 5.2 pTPM)
- DEFA1: (cancer enhanced, 1.7 pTPM)
- TMEM37: (cancer enhanced, 165.4 pTPM)
- SLC23A3: (cancer enriched, 26.8 pTPM)
- CALCR (calcitonin receptor): (group enriched, 2.6 pTPM)
- S1PR1: (cancer enhanced, 58.9 pTPM)
- OR2A4: (cancer enriched, 3.4 pTPM)
- TMCC1: (cancer enriched, 102.7 pTPM)
- FABP7: (group enriched, 510.9 pTPM)
- SLC22A2: (group enriched, 124.4 pTPM)
- COX4I2: (cancer enhanced, 33.5 pTPM)
- NR1H4: (group enriched, 37.4 pTPM)
- EMX2: (group enriched, 32.2 pTPM)
- SLC22A11: (group enriched, 49.2 pTPM)
- ENAM: (group enriched, 2.6 pTPM)
- LGALS12: (cancer enhanced, 4.7 pTPM)
- ADRA1B: (cancer enhanced, 7.4 pTPM)
- VWF: (cancer enriched, 196.7 pTPM)
- SLC2A5: (group enriched, 55.3 pTPM)
- KISS1R: (cancer enriched, 9.9 pTPM)
- TLR3: (cancer enriched, 44.2 pTPM)
- CD34: (cancer enhanced, 124.1 pTPM)
- ALPK2: (group enriched, 20.0 pTPM)
- SLC28A1 (solute carrier family 28 member 1): (cancer enhanced, 101.5 pTPM)
- MTCP1: (cancer enhanced, 6.3 pTPM)
- SPATA18: (cancer enhanced, 16.8 pTPM)
- UGT2B7: (group enriched, 258.9 pTPM)
- CD36: (cancer enhanced, 87.2 pTPM)
- VCAM1: (group enriched, 293.6 pTPM)
- DUSP1: (cancer enhanced, 762.3 pTPM)
- NAT8: (group enriched, 395.5 pTPM)
- SMTNL2: (group enriched, 14.2 pTPM)
- RGS5: (cancer enriched, 800.7 pTPM)
- EPAS1: (cancer enhanced, 231.0 pTPM)
- GZMK: (cancer enhanced, 24.8 pTPM)
- TINAG: (group enriched, 29.3 pTPM)
- F2RL3 (F2R like thrombin or trypsin receptor 3): (cancer enhanced, 15.7 pTPM)
- TMEM130: (cancer enhanced, 21.4 pTPM)
- GSG1L2: (cancer enriched, 13.1 pTPM)
- OR2T10: (cancer enhanced, 1.5 pTPM)
- APOLD1: (cancer enhanced, 88.6 pTPM)
- BCL6B: (cancer enhanced, 26.7 pTPM)
- NPHS2: (cancer enhanced, 1.1 pTPM)
- SYT9: (cancer enhanced, 2.5 pTPM)
- SLC16A4: (cancer enhanced, 62.8 pTPM)
- CLEC18A: (cancer enriched, 62.5 pTPM)
- HRH2: (cancer enhanced, 22.8 pTPM)
- PHYHIPL: (group enriched, 7.5 pTPM)
- ANGPTL4: (cancer enriched, 660.7 pTPM)
- CABP1 (calcium binding protein 1): (group enriched, 15.9 pTPM)
- HAO2: (group enriched, 23.1 pTPM)
- RBP7: (cancer enhanced, 92.6 pTPM)
- FAM131C: (group enriched, 8.3 pTPM)
- ADGRF5: (group enriched, 58.9 pTPM)
- TNS1: (cancer enhanced, 143.3 pTPM)
- TFEC: (cancer enhanced, 15.1 pTPM)
- CYP2J2 (cytochrome P450 family 2 subfamily J member 2): (cancer enhanced, 112.6 pTPM)
- MGAM: (cancer enriched, 7.1 pTPM)
- SLC22A6: (group enriched, 21.1 pTPM)
- SMPDL3A: (cancer enhanced, 93.9 pTPM)
- SLC17A1 (solute carrier family 17 member 1): (cancer enhanced, 28.0 pTPM)
- BHMT2: (group enriched, 142.5 pTPM)
- CFAP96: (cancer enhanced, 6.9 pTPM)
- LYG1: (group enriched, 31.4 pTPM)
- KHK: (group enriched, 90.4 pTPM)
- UGT2A3: (cancer enhanced, 1.5 pTPM)
- HBD: (cancer enhanced, 1.9 pTPM)
- CCDC150: (cancer enhanced, 2.0 pTPM)
- KRABD3 (KRAB domain containing 3): (cancer enhanced, 31.2 pTPM)
- ENSG00000284931: (group enriched, 4.6 pTPM)
- PPDPFL: (cancer enriched, 16.4 pTPM)
- NLGN1: (group enriched, 9.8 pTPM)
- ANKRD33B (ankyrin repeat domain 33B): (cancer enhanced, 13.4 pTPM)
- BTNL9 (butyrophilin like 9): (cancer enhanced, 24.8 pTPM)
- F8: (cancer enhanced, 33.8 pTPM)
- RCAN2: (group enriched, 46.3 pTPM)
- SCGN: (cancer enhanced, 50.6 pTPM)
- UGT3A1: (group enriched, 11.5 pTPM)
- DMGDH: (group enriched, 39.0 pTPM)
- CIB4: (group enriched, 2.5 pTPM)
- ZMAT4: (cancer enhanced, 3.2 pTPM)
- AOC1: (cancer enhanced, 170.7 pTPM)
- GSTA2: (group enriched, 169.5 pTPM)
- GUCA2B: (cancer enhanced, 6.3 pTPM)
- NOTCH4: (cancer enriched, 2.4 pTPM)
- HBG2: (group enriched, 10.2 pTPM)
- C4A: (group enriched, 49.6 pTPM)
- ITGA1: (cancer enhanced, 4.6 pTPM)
- UGT1A9: (group enriched, 122.8 pTPM)
- PF4V1: (group enriched, 4.1 pTPM)
- ACADL: (cancer enhanced, 17.2 pTPM)
- ENPP3: (cancer enriched, 138.1 pTPM)
- ADGRL4 (adhesion G protein-coupled receptor L4): (cancer enhanced, 52.2 pTPM)
- PATE4: (group enriched, 2.8 pTPM)
- GRM8: (group enriched, 3.8 pTPM)
- SLC34A1: (group enriched, 3.9 pTPM)
- HBG1 (hemoglobin subunit gamma 1): (group enriched, 4.1 pTPM)
- PTCHD4: (group enriched, 1.5 pTPM)
- BKGD: (cancer enhanced, 129.1 pTPM)
- PECAM1: (cancer enhanced, 166.1 pTPM)
- COXFA4L2: (cancer enriched, 2167.6 pTPM)
- SLC23A1 (solute carrier family 23 member 1): (group enriched, 8.1 pTPM)
- CETP: (cancer enhanced, 9.9 pTPM)
- FMO2 (flavin containing dimethylaniline monoxygenase 2): (cancer enhanced, 14.1 pTPM)
- FCN3 (ficolin 3): (cancer enhanced, 41.0 pTPM)
- UMOD: (group enriched, 13.4 pTPM)
- SPX: (group enriched, 22.3 pTPM)
- SPINK13: (cancer enhanced, 17.9 pTPM)
- C14orf180 (chromosome 14 open reading frame 180): (cancer enhanced, 1.5 pTPM)
- ANGPT2: (cancer enhanced, 44.7 pTPM)
- PKHD1: (group enriched, 5.9 pTPM)
- PLPPR5: (group enriched, 2.7 pTPM)
- ASPG: (group enriched, 17.2 pTPM)
- CDK18: (cancer enriched, 145.9 pTPM)
- AGXT2: (group enriched, 37.8 pTPM)
- CLRN3: (cancer enhanced, 59.4 pTPM)
- ECSCR: (cancer enhanced, 31.4 pTPM)
- ABLIM3: (cancer enhanced, 36.5 pTPM)
- FAM153A (family with sequence similarity 153 member A): (cancer enhanced, 2.8 pTPM)
- FAM149A: (cancer enhanced, 42.8 pTPM)
- PCSK6: (group enriched, 68.3 pTPM)
- ALKAL2: (cancer enhanced, 34.1 pTPM)
- TGFA: (cancer enhanced, 62.6 pTPM)
- ACAN: (cancer enhanced, 13.7 pTPM)
- EXOC3L2: (cancer enhanced, 26.3 pTPM)
- PCOLCE2: (cancer enhanced, 20.4 pTPM)
- COL4A3: (group enriched, 4.1 pTPM)
- SLC22A8: (cancer enhanced, 3.0 pTPM)
- SLC4A4: (group enriched, 36.9 pTPM)
- GALNT14: (group enriched, 117.4 pTPM)
- SLC17A3: (group enriched, 197.1 pTPM)
- NGF: (cancer enhanced, 12.3 pTPM)
- DAB2: (cancer enhanced, 177.1 pTPM)
- LGI4: (cancer enhanced, 48.6 pTPM)
- ASPA: (cancer enhanced, 20.9 pTPM)
- MIOX: (group enriched, 111.2 pTPM)
- SLC5A10 (solute carrier family 5 member 10): (group enriched, 44.6 pTPM)
- CDH13: (cancer enhanced, 35.6 pTPM)
- BICC1 (BicC family RNA binding protein 1): (cancer enhanced, 33.9 pTPM)
- ACY3: (cancer enhanced, 40.8 pTPM)
- ACSM2B: (group enriched, 135.2 pTPM)
- CA9: (cancer enhanced, 219.1 pTPM)
- CDH5: (cancer enhanced, 64.9 pTPM)
- KSR1: (cancer enhanced, 57.2 pTPM)
- MCHR1: (group enriched, 5.9 pTPM)
- MYCT1: (cancer enhanced, 16.9 pTPM)
- GLYAT: (group enriched, 80.6 pTPM)
- SLC5A8: (cancer enhanced, 12.3 pTPM)
- MAP3K7CL: (cancer enhanced, 31.3 pTPM)
- TLL1: (cancer enhanced, 3.7 pTPM)
- ACMSD: (group enriched, 69.5 pTPM)
- TGFBI: (cancer enhanced, 1198.6 pTPM)
- KMO: (cancer enhanced, 17.9 pTPM)
- PRIMA1: (cancer enhanced, 6.9 pTPM)
- GJA4: (cancer enhanced, 64.7 pTPM)
- SLC13A1 (solute carrier family 13 member 1): (group enriched, 11.6 pTPM)
- FXYD6-FXYD2: (group enriched, 5.3 pTPM)
- TUBA3D: (cancer enhanced, 15.3 pTPM)
- SYPL2: (group enriched, 3.4 pTPM)
- FLT4: (cancer enhanced, 20.8 pTPM)
- CCDC198: (group enriched, 39.9 pTPM)
- GIMAP5 (GTPase, IMAP family member 5): (cancer enhanced, 47.1 pTPM)
- FLT1: (cancer enhanced, 123.0 pTPM)
- DIPK2B: (cancer enhanced, 27.3 pTPM)
- QRFPR: (group enriched, 9.8 pTPM)
- KCNK9: (cancer enriched, 2.8 pTPM)
- P2RY8: (cancer enhanced, 12.3 pTPM)
- PCDH12: (cancer enhanced, 20.7 pTPM)
- SLC5A9: (cancer enhanced, 6.8 pTPM)
- CDHR5 (cadherin related family member 5): (cancer enhanced, 23.9 pTPM)
- PRODH2: (group enriched, 18.8 pTPM)
- EHHADH: (group enriched, 56.8 pTPM)
- SLCO4C1: (group enriched, 32.0 pTPM)
- GSTA1: (cancer enhanced, 316.4 pTPM)
- ENPP2: (cancer enhanced, 260.4 pTPM)
- MYOCOS: (cancer enhanced, 26.5 pTPM)
- PLIN2: (cancer enhanced, 855.0 pTPM)
- HHLA2: (cancer enhanced, 49.7 pTPM)
- NNMT (nicotinamide N-methyltransferase): (cancer enhanced, 89.0 pTPM)
- KCNK3: (cancer enhanced, 21.9 pTPM)
- GPX3: (cancer enhanced, 2366.6 pTPM)
- ALDH8A1 (aldehyde dehydrogenase 8 family member A1): (group enriched, 29.2 pTPM)
- SHISA3: (group enriched, 8.5 pTPM)
- SLC10A2: (group enriched, 9.4 pTPM)
- DOC2A: (cancer enhanced, 20.6 pTPM)
- TRIM10: (cancer enhanced, 1.0 pTPM)
- GIMAP8: (cancer enhanced, 20.8 pTPM)
- GAL3ST1: (group enriched, 180.4 pTPM)
- CTXN3: (group enriched, 3.0 pTPM)
- MEI4: (cancer enhanced, 1.7 pTPM)
- SLC22A12: (group enriched, 29.2 pTPM)
- PRKAA2 (protein kinase AMP-activated catalytic subunit alpha 2): (cancer enhanced, 9.9 pTPM)
- EDN1 (endothelin 1): (cancer enhanced, 51.9 pTPM)
- ZNF395: (cancer enriched, 158.1 pTPM)
- CAVIN2: (cancer enhanced, 48.3 pTPM)
- HOXA4: (cancer enhanced, 30.5 pTPM)
- DEPP1: (cancer enhanced, 277.1 pTPM)
- MASP1: (group enriched, 20.1 pTPM)
- SLC6A12: (cancer enhanced, 25.5 pTPM)
- TRAV30: (group enriched, 29.2 pTPM)
- PLVAP: (cancer enhanced, 563.1 pTPM)
- FATE1: (group enriched, 3.1 pTPM)
- LIPC: (group enriched, 21.0 pTPM)
- SCN4B: (cancer enhanced, 10.7 pTPM)
- TMEM174: (cancer enriched, 14.7 pTPM)
- AHSP: (cancer enhanced, 1.3 pTPM)
- SORCS3: (group enriched, 4.9 pTPM)
- GRIN2A: (cancer enhanced, 2.0 pTPM)
- CTAGE9: (cancer enhanced, 1.1 pTPM)
- HTR6: (cancer enhanced, 2.3 pTPM)
- BHMT (betaine--homocysteine S-methyltransferase): (group enriched, 160.6 pTPM)
- TEX11 (testis expressed 11): (cancer enhanced, 4.2 pTPM)
- SPAG4: (cancer enhanced, 62.2 pTPM)
- TRIM55: (group enriched, 12.5 pTPM)
- PTPRB: (cancer enhanced, 26.8 pTPM)
- ERG: (group enriched, 17.4 pTPM)
- LGALS2: (group enriched, 162.6 pTPM)
- PNCK: (cancer enriched, 90.2 pTPM)
- CES4A: (cancer enhanced, 9.0 pTPM)
- CD70: (cancer enhanced, 97.1 pTPM)
- FMO1: (group enriched, 43.1 pTPM)
- NPR1: (group enriched, 18.0 pTPM)
- TRPM3: (cancer enhanced, 3.1 pTPM)
- PGF: (cancer enhanced, 138.4 pTPM)
- FOXC2: (cancer enhanced, 7.6 pTPM)
- STK32B: (cancer enhanced, 18.0 pTPM)
- RAB42: (cancer enhanced, 23.5 pTPM)
- INSYN2B: (cancer enhanced, 1.9 pTPM)
- OPCML: (cancer enhanced, 2.7 pTPM)
- SPAAR: (cancer enhanced, 5.9 pTPM)
- SEMA5B: (cancer enhanced, 90.9 pTPM)
- EGLN3: (cancer enriched, 379.3 pTPM)
- PEAR1: (cancer enhanced, 6.6 pTPM)
- ST8SIA4: (cancer enhanced, 15.2 pTPM)
- PDK4 (pyruvate dehydrogenase kinase 4): (group enriched, 304.6 pTPM)
- TNFAIP6 (TNF alpha induced protein 6): (cancer enhanced, 62.8 pTPM)
- ACAD11: (cancer enriched, 92.2 pTPM)
- CDH4: (group enriched, 3.8 pTPM)
- GPR34: (group enriched, 14.0 pTPM)
- DNAH11 (dynein axonemal heavy chain 11): (cancer enhanced, 4.0 pTPM)
- PREX2: (cancer enhanced, 7.3 pTPM)
- PLPP1: (group enriched, 226.7 pTPM)
- ANO3: (cancer enhanced, 1.2 pTPM)
